Adult Myelodysplastic Syndrome
Homo sapiens, Enrichr library DisGeNET

Set type: genes associated with a disease
Resource: https://www.disgenet.org

Genes (19):
- ASXL1 (ASXL transcriptional regulator 1)
- BCL2L10 (BCL2 like 10)
- CSF3R (colony stimulating factor 3 receptor)
- DICER1 (dicer 1, ribonuclease III)
- DNMT1 (DNA methyltransferase 1)
- EZH2 (enhancer of zeste 2 polycomb repressive complex 2 subunit)
- FECH (ferrochelatase)
- HLA-C (major histocompatibility complex, class I, C)
- IDH2 (isocitrate dehydrogenase (NADP(+)) 2)
- KMT2A (lysine methyltransferase 2A)
- MIR196B (microRNA 196b)
- MLLT11 (MLLT11 transcription factor 7 cofactor)
- PAFAH1B1 (platelet activating factor acetylhydrolase 1b regulatory subunit 1)
- SCN4A (sodium voltage-gated channel alpha subunit 4)
- SF3B1 (splicing factor 3b subunit 1)
- TET2 (tet methylcytosine dioxygenase 2)
- TP53 (tumor protein p53)
- U2AF1 (U2 small nuclear RNA auxiliary factor 1)
- YWHAE (tyrosine 3-monooxygenase/tryptophan 5-monooxygenase activation protein epsilon)
